Organism: Homo sapiens
Source: Harmonizome dataset DGIdb Drug Targets 2026
Set type: drug
Association: protein-drug associations by data aggregation and curation
Measurement: association by data aggregation

Genes (9):
NCSTN, PSEN2, PSENEN, APH1B, APH1A, CSNK1D, CSNK1E, PSEN1, CSNK1A1

Set: IC261
Link: https://dgidb.org/results?searchType=drug&searchTerms=IC261
